Relations of Homo sapiens BBX in MSigDB transcription factor motif sets, through Pathway Commons

BBX has its expression controlled by ALX1; FOXA1; IRF1; IRF2; IRF8; LEF1; PAX4; POU3F2; RREB1; STAT1; STAT2; STAT5A; STAT6; TCF3; TRAF4; ZEB1; ZHX2.